Organism: Homo sapiens
Source: ENCODE eCLIP, as collected in the RBP Gene Set Collection v1.0
Content: genes whose RNA carries reproducible eCLIP peaks of the protein in the named cell line

Bound RNAs (962):
FURIN, CHTF18, SEMA4C, SS18L1, GNB2, WASH9P, SH3GL1, MEPCE, CLN8, YY1AP1, ZNF316, PPP2R2D, LZTR1, PRR5, FAM222B, SYNGR2, NHLRC4, ELL, PITPNM1, RHBDL1, ADARB1, TGIF2-RAB5IF, SNRNP70, HK1, ZC3H3,
LINC00482, GNB1L, CDYL, ZNF644, ARRDC1, TMEM18, SSBP2, OPLAH, GNA11, GLI4, NME4, ADAMTS14, CNOT6L, SEPTIN11, USP36, PPIA, TNFRSF1B, EDF1, SPATC1L, HDLBP, ATP11A, MCM7, UBE2D3, BNIP3L, PIEZO1,
YWHAZ, PPIL2, COQ8A, SET, DCUN1D4, TRIM65, KCNN4, EME2, ATP2A3, FBXO11, PRMT2, MAP2K7, MGRN1, JPT2, CTSZ, BRF1, SLC19A1, GSE1, HCN2, PPP1R12C, BRI3, RAB35, ADGRD1, ZFTRAF1, TGIF2,
IPO13, IL4I1, TTC7B, YWHAE, PTTG1IP, SSU72, UBAC1, AGO1, GATA2-AS1, LRP8, KIAA0753, DDX5, POFUT2, LINC01667, BORCS8-MEF2B, FBRSL1, JUP, EPIC1, NOTCH1, PKD1P6-NPIPP1, KCTD5, ACTN1, UBALD2, TNK2, OAZ1,
UBXN6, FASN, FAM110A, MAFK, PLA2G4B, DDX39A, SSBP3, NACC2, HDAC4, CCDC57, SCART1, LINC01524, NUFIP2, CORO7, MYBL2, TFDP1, NUP62, HMGB2, SIN3B, LMNB1, STK11, GALNS, DHRS3, BICRAL, TEN1-CDK3,
KLF10, DPH7, PI4KA, DRD4, RPL22, KDM4B, MTG1, MEF2B, CSPP1, GUSBP1, CDK17, HNRNPUL1, TGIF1, SFMBT2, FOXRED1, PCMTD2, MXD3, ESRRB, POLR2E, SLC6A8, DBN1, AKAP17A, CNN2, HOXB-AS3, MEF2D,
CBX4, GNPTG, ST3GAL2, PLEKHB2, PACS2, CD46P1, PKN3, PLXNB2, GRK6, RRP1, TRAF7, BICRA, ARID3A, PFKL, PDCD6-AHRR, DEF8, MIR661, HNRNPH1, NAB1, MGAT3, CTNNB1, SLX9, STMN1, LRRC56, ANP32A,
YWHAH, MIR4655, CARHSP1, WNT5B, KMT2E, SPI1, UBQLN4, NFATC1, TMEM181, ZNF580, APBA2, MORF4L1, MAEA, ZFYVE21, TBC1D14, EPPK1, BTNL9, CALM2, NAP1L1, RAB4B-EGLN2, C11orf24, MED26, SLC45A4, KLHDC4, PPP1R37,
MAD1L1, DTX2P1-UPK3BP1-PMS2P11, UBALD1, BTBD2, MIR612, RNF4, ARF1, PLXNB3-AS1, TRAF4, SLC39A10, MSH6, TAF4, KMT5A, ZNF609, MSI2, SREBF1, STAU2, LRP5, NR2F6, TMEM259, CDC34, PDXK, SRRM2, TTYH3, RASA3-IT1,
LARP1, SDCCAG8, CLTCL1, JMJD1C, RER1, ARHGAP5, SYNCRIP, SPPL2B, NHSL3, LASP1, CHLSN, LINC02878, FLOT2, SEPTIN9, ALDH16A1, RBM14, SLC4A2, LRPAP1, WDR6, MIR600HG, CDK3, NUCKS1, LDLRAP1, PCSK9, HMGCR,
RAB40C, SCARB1, SIRT7, RNF126, PDE4A, TIMM13, HAGH, UVSSA, PLXNB1, ATN1, RGS20, GNAQ, FUS, KCTD15, GAK, ZFYVE28, SLC7A5, GAS6, SLC66A2, NHERF2, BOP1, BIRC6, QSER1, BCAR1, MAP2K2,
RASSF1, NSD2, EXOC3L4, NACC1, PLXNA3, BAIAP2, ZNF692, UBC, ASPSCR1, PPFIA1, TRABD, RBX1, EP400, LARP4B, AHDC1, RBM14-RBM4, MELTF, PIGQ, MARK4, NPM1, PTDSS2, LINC01089, FDFT1, TBL1XR1, UCKL1,
MAPK8IP3, TFRC, CYTH3, TYK2, PTP4A3, MGAT4B, DTX2P1, GATD3, HNRNPAB, BCL9L, GATD1, UGCG, PHF19, MPC1, CDK19, BRD1, RHEB, AXIN1, TSC2, N4BP3, MFSD12, TRMT2A, RNF166, FN3KRP, TPD52L2,
ST20-MTHFS, PLEC, BBC3, ELAVL1, ARVCF, MICA, ATP6V0C, IQSEC1, RAI1, NELFB, KLF16, ATXN2L, BAHCC1, SGTA, ANKLE2, XRCC3, ACTB, NIBAN2, ELOVL5, AGAP1, MMP17, SRSF4, MAFG, PCNT, ELOVL6,
PNPLA2, LINC01169, CUX1, HOXB9, CD164, AP3D1, SPEN, STIP1, COPB1, CTSD, ZFAND3, TSPAN4, TCFL5, SIN3A, GATAD2A, CCDC144NL, DBNDD1, KRABD5, PHRF1, HMBOX1, PPAN, ISYNA1, KLHL24, PIAS4, INPP5A,
DIPK1B, NAP1L4, TRIM28, RHOC, SH2B3, MIR17HG, HPCAL1, LINC01597, AKT1, PFKFB4, PLCXD1, MBOAT7, SMYD3, CHFR, CORO7-PAM16, SH2B1, ACAP3, PTPRVP, SGMS1, KMT2C, AZU1, NCOR2, RBM38, TRAF2, RNF213,
PI4KAP1, ZDHHC8, SEMA7A, PPAN-P2RY11, CHD1, ADCY7, TFPT, UBR5, SLC9D1, HIC2, LRRC41, HUWE1, TSLIG3B, LRCH4, PPARGC1B, AJM1, TRIB3, CLN6, TPST2, LINC01311, GRK2, CLPTM1L, DGCR8, FADS3, CHASERR,
FAM229A, AGRN, PGS1, CDC45, LMNTD2-AS1, ZBTB4, FASTK, NT5DC2, MEGF6, DENND1A, VDAC1, ABL2, NCOA2, JMJD7-PLA2G4B, AMD1, U2AF2, NFIX, TEX22, C19orf25, PAM16, COL18A1, TPTEP1, PLXNA1, PDS5A, EHD2,
CCDC106, EHMT1, TELO2, CDC42EP1, MED15P9, PISD, SLC48A1, FAR2P4, TGFB1, RELT, SLC1A5, TPM4, KDM5B, INTS11, CLIC4, KPNB1-DT, GNB1, SELENOO, KCNAB2, TMEM161A, ARFRP1, NDUFS7, SLC29A2, SLC9A1, DGAT1,
FKBP2, AKT2, TPCN2, ZFPM2, SRSF6, SLC25A36, MBD3, PRRC2B, WDR27, PFKFB3, AFDN-DT, PKP4, WDR1, TNRC18, ZNF706, E4F1, ANKMY1, OGFOD2, MROH1, CAPN15, AHNAK, SMPD4P1, PAQR8, EEF1D, NUDT14,
PCGF3, ARID1A, PUM2, INTS1, GOLGA8A, SENP3-EIF4A1, ATXN2, CTBP1, NUBP2, LAMA5, USP12, EGFL7, ZMIZ1, MGAT5, MED16, NELFA, NEAT1, PTMA, SCNN1D, MLLT1, TAL1, DYNC2I1, EIPR1, TXNRD2, PITPNA,
SLC12A7, FAM76B, CCT6A3P, AGAP3, KDELR2, GUSBP18, SUN1, CEP72, FADS1, PTBP1, PIP5K1C, ZDHHC14, INPPL1, MTCL2, SSBP4, IRF3, RARA, ZYX, DAZAP1, HDAC7, CLCN7, THOP1, PCMT1, DNM2, ELF2,
STK25, NOL4L, JARID2, NUP210, TMEM276-ZFTRAF1, RNF32-DT, CLASP1, ARHGEF10, MIB2, POLD2, LSS, AGPAT2, CBFA2T3, KIAA0232, METRNL, BID, SBF1, AGO2, AGAP1-IT1, BAG6, TPTEP2-CSNK1E, KBTBD11-OT1, IGHMBP2, SEPTIN2, CIC,
TMEM129, FGFRL1, MIR4435-2HG, TALDO1, RREB1, MAN1B1, STRBP, HNRNPK, ACSF3, MARCHF7, CHD7, GATA2, TMEM91, PNCK, SLC38A10, SAP25, TNPO2, CSNK1E, C1QTNF12, WASH2P, EOLA2-DT, GTF2IRD1, HOXB-AS1, RXRA, SNX8,
TUBGCP6, PSME4, ZNF12, HGS, EGLN2, CPNE7, MYEOV, FDPS, NECAB3, MIR497HG, ZNF775, ZFX, ZNF148, PTPN12, PDCD6, CLOCK, SLC67A1, PRRX2, EIF4A1, WDR4, STRN4, AP2A2, NARF, TCF3, MICALL2,
PGAM5, TMC6, TRIM52-AS1, H2AZ1, MYC, DVL1, INPP5E, GP1BB, NOXA1, SQSTM1, GOLGA3, GPSM1, EHBP1L1, HIPK2, AGPAT3, PANX2, MIR3667HG, ABHD17A, BRD4, HNRNPH3, STAT5B, HOXC6, SLC35H1, FOXK1, GUK1,
DNAJB6, CAPRIN2, DYRK1A, CR1L, NAXD, NUMBL, RHPN1, EZH2, CXXC5, MMP25-AS1, KDM6B, ZFPM1, FTCD, SNAI3-AS1, ADGRL1-AS1, ZNF768, CRTC1, FBXL19, RRM2, CCDC9, HBP1, ADSS1, ZBTB1, ZNF598, ACVR2B,
ZNF217, BRD9, PTP4A1, SND1, BICD2, RASGRP2, FAM117A, C1orf159, GRAMD4, PTOV1, HDGF, HNRNPUL2-BSCL2, CTBP2, ICAM5, ECI1, BRD3, BET1L, XXYLT1, XPO1, SLC25A39, CYBRD1, HOXC9, NFE2L2, UBE2K, SINHCAF,
NUMB, LIPE-AS1, EEIG1, CERS2, ST20, PTP4A2, STX3, DDAH2, ABCC4, TBKBP1, PHF1, RNH1, ABCA2, B4GALNT4, PPP2R5C, TPRN, DDX3X, OSBPL5, PANK4, WDR5, PGAP6, VEGFA, LINC-PINT, SF1, NCAPG2,
MTA1, HNRNPF, SUMO3, LMF1, C21orf58, BCR, CEP170B, JADE1, HDGFL2, MINK1, HMGN2, UBE2J2, SENP6, SIRAL2, DNAAF5, DTX2, THUMPD3-AS1, ARHGEF2, TSNARE1, PTK2, BAHD1, CHD9, MLXIP, FLNC, IKZF1,
ANKRD11, CFD, TGFBR1, SCRIB, VIM-AS1, MAPRE1, ZGPAT, ACTN4, LTBP4, SREBF2, PRMT1, LINC01237, TAB2, TCF25, ATAD3A, SKI, SDC3, EFHC1, ANP32B, ANKRD17, FOXK2, HEXD, NFIC, ROR2, CLUH,
DDX17, KNOP1, SDF4, ZBTB7A, LZTS2, FKBP8, ATP13A3, MUC20-OT1, KCNH2, KCNQ1OT1, GPI, HNRNPUL2, RTL10, MIR5189, SCAMP4, NSMF, CYBA, TRAPPC9, DAGLB, PKNOX1, FSCN1, PRPF38B, RALGDS, DOT1L, MED22,
ANAPC2, WASL, IGF2R, ABO, DIDO1, MATR3, ERF, POTEF, JAG2, BRD2, AMDHD2, D2HGDH, RANBP1, DGCR2, CTDSP1, SBNO2, REXO1, ZNF581, CNOT3, LINC00963, MIR3677HG, ARFGAP1, TSC22D4, ARL6IP4, NADK,
TOLLIP, HOXB7, LMAN2, EXD3, CHMP6, CTTN, ELF4, UNKL, RAP1GAP, NECTIN2, RASA3, LMNB2, IGF2BP3, PIGG, PDCD10, ITGA5, CORO1C, BSG, PTMS, FGFR3, PPP2R3B, TSPAN32, IER2, SFSWAP, DUXAP9,
CPNE1, RNASET2, MKNK2, NDST1, TBPL1, TMEM74B, MAPKAPK2, BCL6, PRR5-ARHGAP8, TBCD, CPSF1, STXBP2, KMT5C, PFKP, E2F3, FAM178B, MIER2, MED15, LPAR2, SMAP2, ARHGAP35, DNAJC5, SH3BP2, FZR1, DGKZ,
ZNF276, EIF4E, ULK1, NUCB1, RABL6, ZNF787, GATD1-DT, GPX4, CARS1, EIF3B, AKIRIN1, MIR142HG, HNRNPA1, YIF1B, PHF10, P2RY11, PAK4, USP54, AKAP8, CSNK1G2, POTEE, KDM2B, CSNK1D, ZNF707, CAPRIN1,
UBE2I, GNAS, ARL6IP6, BANP, MLLT10, VKORC1L1, ST6GAL1, HSPG2, COMT, PKD1P6, BCORL1, KLC1, CTCF-DT, FADS2, CHID1, POLE, HNRNPU, NIPA1, SAP130, SRP14-DT, R3HDM4, PKP3, RPS6KA3, DNM1, PPP6R2,
PKD1, TRADD, GIPR, SEPTIN5, MCRIP2, GET4, RAC2, CLK3, KCNIP2, SLC6A6, MACROD1, TANGO2, TET3, FBH1, PHF23, ASH1L, MIR3176, MXD4, ESRRA, CMIP, PCGF3-AS1, ADGRL1, AACSP1, EZR, MLLT6,
MNMIP1, RHOF, SLC75A1, LRP5L, NPHP4, CD81, ANO9, LENG8, BCOR, GRB10, RBM12, ZBTB7B

RNA-binding protein and cell line: EWSR1 K562
